Set: RNA biosynthetic process
Species: Homo sapiens
Database: Harmonizome dataset GO Biological Process Annotations 2025
Description: The chemical reactions and pathways resulting in the formation of RNA, ribonucleic acid, one of the two main type of nucleic acid, consisting of a long, unbranched macromolecule formed from ribonucleotides joined in 3',5'-phosphodiester linkage. Includes polymerization of ribonucleotide monomers. Refers not only to transcription but also to e.g. viral RNA replication. (Gene Ontology, GO_0032774)
Link: http://amigo.geneontology.org/amigo/term/GO:0032774
Set type: biological process
Association: gene-biological process associations from curated gene annotations
Measurement: association by literature curation

Genes (129):
ADAD1, ADAD2, ADAR, ADARB1, ADARB2, AEN, ATXN1, BAZ2A, BICD1, BRF1, CELF2, CREB3L4, CREBL2, DDX17, DDX20, DDX54, DEDD2, DHX8, DIS3, DIS3L, DKC1, DNTTIP2, DTX1, DUSP11, E2F1,
ELAVL4, ELL3, EPC1, EXOSC1, EXOSC10, EXOSC2, EXOSC3, EXOSC4, EXOSC5, EXOSC6, EXOSC7, EXOSC8, EXOSC9, FASTKD2, FUBP3, GTF2B, HELB, HNRNPD, HNRNPDL, HNRNPF, HNRNPH1, HNRNPH3, HNRNPK, HNRNPL, HNRNPU,
HNRNPUL1, HOXD3, ISG20, ISG20L2, M1AP, MED20, MEF2A, MKRN2, MLF1, MPHOSPH10, MTERF1, NAT14, NCOA6, NFKBIB, NKX2-8, NOVA1, NR4A2, NUFIP1, PABPC4, PABPN1, PAX8, PDE10A, POLA1, POLA2, POLR2A,
POLR3A, PPP5C, PRIM1, PRIM2, PRMT5, PRPF4, PTMA, PWP1, RBM3, RBM39, RBM4, RBM5, RBM6, RBMS1, RBMS2, RBPMS, REXO4, RNASEL, RNGTT, RNPS1, RRAGC, RSF1, SCX, SETX, SMAD1,
SMAD2, SMAD4, SMARCA5, SMN1, SNRNP40, SYNCRIP, TAF10, TAF12, TAF13, TAF1B, TAF4, TAF5, TAF6, TAF7, TBP, TBPL1, TBPL2, TCEA2, TERT, TFIP11, THAP1, THRB, TOPORS, TTF1, TTF2,
XAB2, XRN2, ZCCHC8, ZNF830
